GO term: L-alanine catabolic process
Species: Sus scrofa
Database: Gene Ontology annotations
Description: The chemical reactions and pathways resulting in the breakdown of L-alanine.
Identifier: GO:0042853
Synonyms: L-alanine breakdown; L-alanine catabolism; L-alanine degradation
Parent terms: is a amino acid catabolic process; is a proteinogenic amino acid catabolic process
Aspect: biological process
Evidence codes: IBA biological aspect of ancestor; IEA electronic annotation

Genes annotated directly (1):
- AGXT2 (alanine--glyoxylate aminotransferase 2): involved in, IBA; IEA

Genes annotated directly: involved in, IEA (4):
AGXT, GPT, GPT2, PPP1R16A
